Transcription factor: PHF21A (PHD finger protein 21A)
Species: Homo sapiens
Database: ChEA3 tissue library, urinary
Content: genes co-expressed with the factor in samples of this tissue

Co-expressed genes (300):
ZNF609, CREBBP, TNRC6C, FAM13B, HDAC4, MARK4, CCDC9, BOC, BNC2, FCHSD2, MVB12B, ARHGAP10, CLASP1, RERE, KMT2E, FCHO2, ZNF236, CUX1, CDK13, PHF12, MAP2K5, SYNGAP1, MEIS2, CNTRL, ATG16L2,
ZNF827, FAM193A, AMBRA1, AKR1E2, YY1AP1, TDRD3, EMSY, ZSWIM6, SIPA1L1, KRTAP4-16, PCF11, PAN3, RNF44, SIK3, ARID1A, CD300E, ZMIZ1, SAMD3, CEP295NL, INTS6L, SNX29P1, GAS7, SCMH1, ANKHD1, RABGAP1,
DPY19L1P2, ZNF423, CBFA2T3, NPAS3, ARK2C, PRDM11, ELF2, HLA-V, SETBP1, PTPRA, KAT6B, TNRC6B, EBF1, KDM7A, SMG6, NHSL2, QRICH1, ITPR1, TTC28, PNRC1, SOBP, KDM4C, MED12, PTCH1, CACNA1C,
MLLT10, CHD3, GTF2IRD2B, KDM6B, CCSER2, UBXN7, FAM193B, EFCAB12, BRD10, ZNF516, STK39, SLTM, GPATCH8, KAT6A, CACNA1G, PTPN22, RP11-402J7.2, TNRC6A, SETD5, ZFPM2, FOXJ2, INO80, PCDH15, ERC1, ZEB2,
FNBP4, FGGY, FHIP1B, RSPO1, CARNS1, AFF2, ZCCHC7, CHD2, CCDC88C, HIPK1, BRD1, RP11-452D2.2, PRCD, SRSF5, RFX2, LRP6, DNMT3A, CCT6A2P, GPR173, FBXW7, GAD2, SSX13P, SBK1, MTRNR2L10, NCOA6,
METTL24, BBS9, ZCCHC2, PSD, NFIX, AUTS2, SRRM4, EZH1, SCRT2, LST1, PRPF40B, CD40LG, ZNF208, LSAMP, ZNF384, CD6, HDAC5, RNF111, MYO1G, MARCKSL1P2, HIPK3, CPEB3, FNDC9, RALGAPA1, RP1-319M7.2,
SPATA6, CCN5, EP300, FAM120B, PCDH17, LRTM2, EXOC6B, FAM185BP, RP11-834C11.12, CTB-159G17.4, SFMBT2, TMTC2, KLHDC1, PGM5, DCAF5, IKZF4, NCOA1, GKAP1, BTNL8, DMRTC2, TAB2, ZNF362, TUBB8, SETD2, MIDEAS,
ARMH3, PPP1R13B, TREML2, CSNK1G3, SSX2B, ARID4A, GABBR1, ADCY9, NFATC4, CROCC, CACNG3, GARRE1, NTRK1, RIC8B, YAF2, MYOCD, CD180, GVINP1, PHF2, BMPER, RAB37, SOX5, ATXN7L1, TCF7L2, IGSF9B,
WAC, PRDM2, ANKRD17, RP5-901A4.5, ASAP1, KASH5, SMAD7, RBM39, NPM1P43, JUN, ARHGAP12, ITGA7, KDM3A, RANP4, MATCAP1, KCNN2, RP1-130L23.1, FAM120C, BICRAL, CHRNA2, PURG, ITGA8, NUCLEOLINP2, TXLNB, RFX3,
DLG4, POTEJ, DCLK2, FLRT2, CACNG2, ELMO1, HSP90B2P, HNRNPA1P18, PLA2G7, TRPS1, AC104076.2, RP11-32B5.1, PDE1B, RP11-722G7.1, EPC2, DNM1P47, HLA-F, OR7A17, DUSP8P1, TMEM35A, RP11-386M24.4, ARL2BPP2, NPM1P49, TMCC1, IRAK1BP1,
NUCKS1P1, WASF4P, UIMC1, AC006116.22, RP11-343B5.1, C9orf152, PTMAP1, PDE4B, ACTG1P17, RANP3, TLK2P1, AC024560.3, RP11-204K16.1, UBBP1, ATXN7, EIF5P1, MSL1, RP11-23F23.3, AC005795.1, RP11-759L5.2, CTB-95D12.1, HNRNPA1P43, RPL19P14, AC018442.1, ANP32BP3,
RP11-313E4.1, RIOK3P1, CTA-714B7.4, RP11-680L20.1, TCF20, DDX6, AC108039.1, GOLGA2P11, SOCS3, RPL7L1P12, RP13-93L13.2, RP4-803A2.1, SEPTIN7P8, ACTG1P21, MTND4P14, RP11-814E24.1, RP11-697N18.1, RP11-411B10.5, CTC-512J14.7, HMGN2P22, HNRNPA3P2, CYCSP34, RPS8P3, PRKCB, JMJD1C
